Organism: Homo sapiens
Source: Enrichr library PFOCR Pathways 2023
Set type: genes read from a pathway figure of a published paper
Resource: https://pfocr.wikipathways.org/

Genes (9):
BCL10 BTK CARD11 CD79A CD79B LYN MALT1 MYD88 SYK

Set: PMC4632638 F2
Study: PMC4632638
